Organism: Mus musculus
Source: miEAA, TransmiR Transcription factors precursor

microRNAs (2):
- mmu-mir-6236
- mmu-mir-702

microRNA set: Elk4
